GO term: transferrin receptor binding
Species: Rattus norvegicus
Database: Gene Ontology annotations
Description: Binding to a transferrin receptor.
Identifier: GO:1990459
Parent terms: is a signaling receptor binding
Aspect: molecular function
Evidence codes: IBA biological aspect of ancestor; IEA electronic annotation; ISO sequence orthology

Genes annotated directly (1):
- Hfe (homeostatic iron regulator): enables, IBA; ISO

Genes annotated directly: enables, IEA; ISO (4):
Chuk, Rgma, Snx1, Snx4

Genes annotated directly: enables, ISO (7):
Cd81, Hjv, Ikbkb, Ikbkg, Nicol1, Snx2, Tf
